Organism: Homo sapiens
Source: Enrichr library Rummagene signatures
Set type: gene sets mined from supplementary tables of open-access papers
Resource: https://rummagene.com/

Labelled down (25):
PRSS1 CPA1 PRSS3P2 CPB1 BLNK CPA2 CELA3B PABPC4 PRSS8 MGST1 YBX3 SYCN RRBP1 GP2 MECOM CTRB2 PNLIPRP1 PRSS3 CLPS SPINK1 PRSS2 KLK1 CELA3A CTRB1 CTRC

Gene list: PMC7471622-mmc5.xlsx-down Wih Age NB adult-Unnamed 6
Study: PMC7471622
